microRNA set: regulation of transmembrane transporter activity (GO:0022898)
Species: Homo sapiens
Database: miEAA, GO Annotations indirect mature

microRNAs (205):
hsa-let-7a-5p hsa-let-7b-5p hsa-let-7c-5p hsa-let-7i-3p hsa-miR-1-3p hsa-miR-100-5p hsa-miR-101-3p hsa-miR-103a-3p hsa-miR-1200 hsa-miR-1207-5p hsa-miR-124-3p hsa-miR-1246 hsa-miR-1252-5p hsa-miR-125a-5p hsa-miR-125b-5p hsa-miR-126-3p hsa-miR-127-5p hsa-miR-1270 hsa-miR-1272 hsa-miR-1275 hsa-miR-1284 hsa-miR-1295a hsa-miR-1303 hsa-miR-1307-3p hsa-miR-135a-5p
hsa-miR-136-5p hsa-miR-139-5p hsa-miR-143-3p hsa-miR-145-5p hsa-miR-148a-3p hsa-miR-153-3p hsa-miR-15a-3p hsa-miR-15a-5p hsa-miR-15b-5p hsa-miR-16-1-3p hsa-miR-16-5p hsa-miR-17-5p hsa-miR-181a-5p hsa-miR-181b-5p hsa-miR-181c-5p hsa-miR-181d-5p hsa-miR-182-5p hsa-miR-184 hsa-miR-18a-5p hsa-miR-190b-5p hsa-miR-191-3p hsa-miR-1915-3p hsa-miR-192-3p hsa-miR-192-5p hsa-miR-195-5p
hsa-miR-196a-5p hsa-miR-196b-5p hsa-miR-19a-3p hsa-miR-19b-3p hsa-miR-200b-3p hsa-miR-200c-3p hsa-miR-204-5p hsa-miR-205-5p hsa-miR-206 hsa-miR-20a-5p hsa-miR-21-5p hsa-miR-210-3p hsa-miR-211-5p hsa-miR-214-3p hsa-miR-215-5p hsa-miR-216a-5p hsa-miR-218-5p hsa-miR-221-3p hsa-miR-222-3p hsa-miR-224-5p hsa-miR-24-2-5p hsa-miR-26a-1-3p hsa-miR-26a-5p hsa-miR-26b-5p hsa-miR-29a-3p
hsa-miR-29b-3p hsa-miR-29c-3p hsa-miR-30b-5p hsa-miR-3176 hsa-miR-320a-3p hsa-miR-324-5p hsa-miR-326 hsa-miR-329-5p hsa-miR-335-5p hsa-miR-33a-5p hsa-miR-33b-5p hsa-miR-34a-3p hsa-miR-34a-5p hsa-miR-34b-3p hsa-miR-34b-5p hsa-miR-34c-5p hsa-miR-3529-3p hsa-miR-3611 hsa-miR-3613-3p hsa-miR-3619-5p hsa-miR-365a-3p hsa-miR-3680-3p hsa-miR-375-3p hsa-miR-376c-3p hsa-miR-378a-3p
hsa-miR-382-3p hsa-miR-3912-3p hsa-miR-3973 hsa-miR-412-3p hsa-miR-424-5p hsa-miR-4260 hsa-miR-4261 hsa-miR-4282 hsa-miR-4289 hsa-miR-429 hsa-miR-432-3p hsa-miR-432-5p hsa-miR-4324 hsa-miR-4328 hsa-miR-4434 hsa-miR-4464 hsa-miR-4477a hsa-miR-448 hsa-miR-4496 hsa-miR-449a hsa-miR-450a-2-3p hsa-miR-450b-5p hsa-miR-4516 hsa-miR-451a hsa-miR-4525
hsa-miR-4531 hsa-miR-455-3p hsa-miR-4665-5p hsa-miR-4698 hsa-miR-4699-5p hsa-miR-4723-5p hsa-miR-4736 hsa-miR-4748 hsa-miR-4763-3p hsa-miR-484 hsa-miR-486-5p hsa-miR-493-3p hsa-miR-493-5p hsa-miR-494-3p hsa-miR-497-5p hsa-miR-5010-5p hsa-miR-503-5p hsa-miR-506-3p hsa-miR-507 hsa-miR-5195-3p hsa-miR-520g-3p hsa-miR-520h hsa-miR-524-3p hsa-miR-525-3p hsa-miR-542-3p
hsa-miR-544a hsa-miR-544b hsa-miR-548aa hsa-miR-548ac hsa-miR-548ap-3p hsa-miR-548bb-3p hsa-miR-548d-3p hsa-miR-548h-3p hsa-miR-548l hsa-miR-548n hsa-miR-548t-3p hsa-miR-548z hsa-miR-557 hsa-miR-5572 hsa-miR-5581-3p hsa-miR-5681a hsa-miR-5698 hsa-miR-5702 hsa-miR-5703 hsa-miR-583 hsa-miR-584-3p hsa-miR-605-5p hsa-miR-620 hsa-miR-626 hsa-miR-630
hsa-miR-644a hsa-miR-6507-3p hsa-miR-651-3p hsa-miR-6510-3p hsa-miR-6738-3p hsa-miR-6751-5p hsa-miR-6772-5p hsa-miR-6803-5p hsa-miR-6838-5p hsa-miR-6870-3p hsa-miR-6870-5p hsa-miR-6872-3p hsa-miR-6876-3p hsa-miR-7-1-3p hsa-miR-7-2-3p hsa-miR-7-5p hsa-miR-708-5p hsa-miR-7109-5p hsa-miR-7111-5p hsa-miR-7150 hsa-miR-744-5p hsa-miR-761 hsa-miR-7850-5p hsa-miR-8063 hsa-miR-9-5p
hsa-miR-92a-3p hsa-miR-93-3p hsa-miR-937-5p hsa-miR-96-5p hsa-miR-98-5p
